Nerve Degeneration
Homo sapiens, DisGeNET, all sources

UMLS: C0027746
Class: Cell or Molecular Dysfunction

Score 0.3 or more (83):
BDNF, CNR1, NTF4, SOD1, PANK2, ADORA1, ADRA1B, APLP2, APOE, APP, ARG2, BAK1, BAX, BCL2, CASP3, CD4, CD9, CD44, CDH1, CDH2, CHRNA7, CHRNB2, CNTF, CP, CTNNB1,
DDC, EIF2S1, EPO, EPOR, ETS2, F2, FGF2, GRN, GRIN2D, GRM4, IFNG, IGF1, IGF2, KCNJ4, KCNJ6, LEP, ATXN3, MPZ, NGF, NGFR, NOS1, NTF3, OGG1, OTC, OTX2,
PRKN, PLAT, PPARG, MAPK1, MAPK3, PSEN1, SELENOP, SLC1A1, SLC1A2, SLC6A3, SLC18A2, SNCA, SOD2, TGFA, TH, TNF, TSC2, XDH, LRP8, ATRN, CDK5R1, SLC5A6, ERLIN2, AGTPBP1, ATP13A2,
SIRT1, VPS54, GHRL, DDIT4, ZMAT3, PINK1, PTPN5, LRRK2

Score 0.1 to 0.3 (78):
- ANK2 (ankyrin 2)
- DAG1 (dystroglycan 1)
- EEF1A2 (eukaryotic translation elongation factor 1 alpha 2)
- HSPA5 (heat shock protein family A (Hsp70) member 5)
- BECN1 (beclin 1)
- ZNF274 (zinc finger protein 274)
- MAP1LC3A (microtubule associated protein 1 light chain 3 alpha)
- DCTN1 (dynactin subunit 1)
- VAPB (VAMP associated protein B and C)
- ABCD1 (ATP binding cassette subfamily D member 1)
- ANG (angiogenin)
- ANXA11 (annexin A11)
- CFAP410 (cilia and flagella associated protein 410)
- CCNF (cyclin F)
- LYST (lysosomal trafficking regulator)
- CSF1R (colony stimulating factor 1 receptor)
- DAO (D-amino acid oxidase)
- EPHA4 (EPH receptor A4)
- ERBB4 (erb-b2 receptor tyrosine kinase 4)
- FOLR1 (folate receptor alpha)
- FTL (ferritin light chain)
- FUS (FUS DNA/RNA binding protein)
- GALC (galactosylceramidase)
- GLE1 (GLE1 RNA export mediator)
- GM2A (ganglioside GM2 activator)
- GUSB (glucuronidase beta)
- HNRNPA1 (heterogeneous nuclear ribonucleoprotein A1)
- IDS (iduronate 2-sulfatase)
- IDUA (alpha-L-iduronidase)
- NBN (nibrin)
- NEFH (neurofilament heavy chain)
- NEK1 (NIMA related kinase 1)
- PCNA (proliferating cell nuclear antigen)
- PFN1 (profilin 1)
- PON1 (paraoxonase 1)
- PON2 (paraoxonase 2)
- PON3 (paraoxonase 3)
- PRNP (prion protein (Kanno blood group))
- PRPH (peripherin)
- ATXN2 (ataxin 2)
- STXBP1 (syntaxin binding protein 1)
- UBTF (upstream binding transcription factor)
- UCHL1 (ubiquitin C-terminal hydrolase L1)
- VCP (valosin containing protein)
- TAF15 (TATA-box binding protein associated factor 15)
- PLA2G6 (phospholipase A2 group VI)
- SQSTM1 (sequestosome 1)
- MATR3 (matrin 3)
- FIG4 (FIG4 phosphoinositide 5-phosphatase)
- OPTN (optineurin)
- PPARGC1A (PPARG coactivator 1 alpha)
- WDR45 (WD repeat domain 45)
- UNC13A (unc-13 homolog A)
- TARDBP (TAR DNA binding protein)
- TXN2 (thioredoxin 2)
- CHMP2B (charged multivesicular body protein 2B)
- ZBTB20 (zinc finger and BTB domain containing 20)
- SLC17A5 (solute carrier family 17 member 5)
- COQ2 (coenzyme Q2, polyprenyltransferase)
- TBK1 (TANK binding kinase 1)
- UBQLN2 (ubiquilin 2)
- SEPSECS (Sep (O-phosphoserine) tRNA:Sec (selenocysteine) tRNA synthase)
- TREM2 (triggering receptor expressed on myeloid cells 2)
- TTC19 (tetratricopeptide repeat domain 19)
- NAXD (NAD(P)HX dehydratase)
- GLT8D1 (glycosyltransferase 8 domain containing 1)
- SCYL1 (SCY1 like pseudokinase 1)
- AARS2 (alanyl-tRNA synthetase 2, mitochondrial)
- ARV1 (ARV1 fatty acid homeostasis modulator)
- FA2H (fatty acid 2-hydroxylase)
- NARS2 (asparaginyl-tRNA synthetase 2, mitochondrial)
- COASY (Coenzyme A synthase)
- C19orf12 (chromosome 19 open reading frame 12)
- CYP2U1 (cytochrome P450 family 2 subfamily U member 1)
- TANGO2 (transport and golgi organization 2 homolog)
- C9orf72 (C9orf72-SMCR8 complex subunit)
- MFSD8 (major facilitator superfamily domain containing 8)
- CHCHD10 (coiled-coil-helix-coiled-coil-helix domain containing 10)

Score below 0.1, mostly text-mined (4):
CTSB DYRK1A GARS1 VEGFA
